CALCRL (Homo sapiens): relations recorded in MSigDB transcription factor motif sets

CALCRL has its expression controlled by AR; E4F1; ELF1; ETS2; HLF; HMGA1; IL10; NFIL3; NR3C1; PGR; TGIF1.